Polymicrogyria with optic nerve hypoplasia ORPHA:250972
Homo sapiens, Enrichr library Orphanet Augmented 2021

Set type: genes associated with a disease
Resource: http://www.orphadata.org/

Genes (101):
- CBFA2T3 (CBFA2/RUNX1 partner transcriptional co-repressor 3)
- FAM78A (family with sequence similarity 78 member A)
- CMTM5 (CKLF like MARVEL transmembrane domain containing 5)
- ZNF438 (zinc finger protein 438)
- KCNIP2 (potassium voltage-gated channel interacting protein 2)
- METTL21EP (methyltransferase like 21E, pseudogene)
- AKAP19 (A-kinase anchoring protein 19)
- GMPR (guanosine monophosphate reductase)
- CCDC92 (coiled-coil domain containing 92)
- GP9 (glycoprotein IX platelet)
- TESPA1 (thymocyte expressed, positive selection associated 1)
- SCGB1C1 (secretoglobin family 1C member 1)
- P2RY12 (purinergic receptor P2Y12)
- ACRBP (acrosin binding protein)
- PARVB (parvin beta)
- RASGRP2 (RAS guanyl releasing protein 2)
- MLC1 (modulator of VRAC current 1)
- LY6G6F (lymphocyte antigen 6 family member G6F)
- PTCRA (pre T cell antigen receptor alpha)
- DDX11L9 (DEAD/H-box helicase 11 like 9 (pseudogene))
- PPBP (pro-platelet basic protein)
- CX3CR1 (C-X3-C motif chemokine receptor 1)
- KCNT1 (potassium sodium-activated channel subfamily T member 1)
- PF4V1 (platelet factor 4 variant 1)
- PF4 (platelet factor 4)
- MAST3 (microtubule associated serine/threonine kinase 3)
- TUBB1 (tubulin beta 1 class VI)
- SPTB (spectrin beta, erythrocytic)
- CDKN2D (cyclin dependent kinase inhibitor 2D)
- HBB (hemoglobin subunit beta)
- HBA2 (hemoglobin subunit alpha 2)
- TRPC2 (transient receptor potential cation channel subfamily C member 2 (pseudogene))
- TMCC2 (transmembrane and coiled-coil domain family 2)
- TAL1 (TAL bHLH transcription factor 1, erythroid differentiation factor)
- SCN1B (sodium voltage-gated channel beta subunit 1)
- CLDN5 (claudin 5)
- HBM (hemoglobin subunit mu)
- NAT8B (N-acetyltransferase 8B (putative, gene/pseudogene))
- MAN2A2 (mannosidase alpha class 2A member 2)
- SPX (spexin hormone)
- OLIG1 (oligodendrocyte transcription factor 1)
- GLT1D1 (glycosyltransferase 1 domain containing 1)
- TM6SF1 (transmembrane 6 superfamily member 1)
- RGS6 (regulator of G protein signaling 6)
- MPP1 (MAGUK p55 scaffold protein 1)
- FBXO40 (F-box protein 40)
- ST3GAL3 (ST3 beta-galactoside alpha-2,3-sialyltransferase 3)
- NT5M (5',3'-nucleotidase, mitochondrial)
- LOXHD1 (lipoxygenase homology PLAT domains 1)
- MARCHF2 (membrane associated ring-CH-type finger 2)
- MAX (MYC associated transcriptional regulator X)
- SIRT2 (sirtuin 2)
- DDX11L10 (DEAD/H-box helicase 11 like 10 (pseudogene))
- LILRA1 (leukocyte immunoglobulin like receptor A1)
- NRGN (neurogranin)
- LY6G6E (lymphocyte antigen 6 family member G6E (pseudogene))
- CAMTA2 (calmodulin binding transcription activator 2)
- GP1BB (glycoprotein Ib platelet subunit beta)
- ABTB1 (ankyrin repeat and BTB domain containing 1)
- CLEC2L (C-type lectin domain family 2 member L)
- CABP5 (calcium binding protein 5)
- SNAPC5P1 (small nuclear RNA activating complex polypeptide 5 pseudogene 1)
- PVALB (parvalbumin)
- MYOM1 (myomesin 1)
- TREML1 (triggering receptor expressed on myeloid cells like 1)
- AGAP2 (ArfGAP with GTPase domain, ankyrin repeat and PH domain 2)
- DGKZ (diacylglycerol kinase zeta)
- SCGB1C2 (secretoglobin family 1C member 2)
- PLEKHO1 (pleckstrin homology domain containing O1)
- ANK1 (ankyrin 1)
- MYOM2 (myomesin 2)
- MAP4K2 (mitogen-activated protein kinase kinase kinase kinase 2)
- ASB8 (ankyrin repeat and SOCS box containing 8)
- GSTA6P (glutathione S-transferase alpha 6, pseudogene)
- SEC14L5 (SEC14 like lipid binding 5)
- SH2D3C (SH2 domain containing 3C)
- SNN (stannin)
- MEF2C (myocyte enhancer factor 2C)
- DYTN (dystrotelin)
- KCNAB2 (potassium voltage-gated channel subfamily A regulatory beta subunit 2)
- CARNS1 (carnosine synthase 1)
- SLC8A3 (solute carrier family 8 member A3)
- TANGO2 (transport and golgi organization 2 homolog)
- GP1BA (glycoprotein Ib platelet subunit alpha)
- PYGM (glycogen phosphorylase, muscle associated)
- TMOD1 (tropomodulin 1)
- TUBA8 (tubulin alpha 8)
- RPH3A (rabphilin 3A)
- CMTM2 (CKLF like MARVEL transmembrane domain containing 2)
- CPNE5 (copine 5)
- SLC24A4 (solute carrier family 24 member 4)
- HBA1 (hemoglobin subunit alpha 1)
- WBP2 (WW domain binding protein 2)
- ESAM (endothelial cell adhesion molecule)
- COLQ (collagen like tail subunit of asymmetric acetylcholinesterase)
- DGKG (diacylglycerol kinase gamma)
- PTP4A2P2 (PTP4A2 pseudogene 2)
- DMTN (dematin actin binding protein)
- STAC3 (SH3 and cysteine rich domain 3)
- ITGA2B (integrin subunit alpha 2b)
- CXCR2P1 (C-X-C motif chemokine receptor 2 pseudogene 1)
